Gene list: G57776ZU
Species: Homo sapiens
Database: Enrichr library GlyGen Glycosylated Proteins 2022
Set type: proteins carrying a glycan
Resource: https://www.glygen.org/

Genes (12):
APOB, C3, APOD, IGDCC4, F5, PON1, GOLGA4, FLT1, NAGLU, LTBP1, APOH, CLIP1
